Organism: Xenopus tropicalis
Source: Gene Ontology annotations
Aspect: molecular function
Evidence codes: ISS sequence or structural similarity

Genes annotated directly (1):
- atg3 (autophagy related 3): enables, ISS

Further genes annotated to more specific terms (1):
atg10

GO term: Atg12 transferase activity
Catalysis of the transfer of ATG12 from one protein to another via the reaction X-ATG12 + Y = Y-ATG12 + X, where both X-ATG12 and Y-ATG12 are covalent linkages.
Identifier: GO:0019777
Parent terms: is a ubiquitin-like protein transferase activity
Child terms with annotated genes: Atg12 conjugating enzyme activity (1)
